Organism: Homo sapiens
Source: Harmonizome dataset Klijn et al., Nat. Biotechnol., 2015 Cell Line Gene Expression Profiles
Set type: cell line
Association: gene-cell line associations by differential expression of gene across cell lines
Measurement: gene expression by RNA-seq

High expression (1216):
KCTD2, RNPEP, ARMC7, PATZ1, FGFR4, CDC73, SNPH, UBL4A, JPT1, ARSG, DENND1B, TGFB3, BDH1, EGLN3, EPB41L4A, LONP2, GRB2, ALDH4A1, TEX9, MIF4GD, MRPS7, NUP85, MIR4695, MRPL58, ATP6AP1,
SUMO2, SMARCD2, PSMC5, KPNA2, FN3KRP, LAGE3, NOL11, INPP5J, HID1, ODF2L, EIF2B5, GPR160, PSMD12, LINC00674, SAPCD2, PKDREJ, NFIA, GNPNAT1, TMEM183BP, ARFGEF3, CDR2L, EIF4E3, FAM50A, FOXRED2, PSMD5,
ATP5PD, SMC1B, C17orf58, BRCC3, TTC9, LEO1, TMLHE, CRAT, TBX6, TEX2, RABIF, AMZ2, SCP2, TACR2, RAP2C, FUNDC2, ARRDC1, KIF22, ZFYVE19, TBC1D10B, MPHOSPH6, NVL, INTS6, AKAP5, DNAJC17,
INSIG2, SAMD13, XRCC6, UEVLD, VBP1, PAK2, MISFA, GET3, FAM151B, FOXP3, DYNLT2B, LIMK2, SCCPDH, PPP2R5A, RGS3, ABCC11, ZNF75D, BUB3, INTS7, MTFR1, DKC1, KCTD3, LOC100287042, NTPCR, GATA3,
CERS6, SMPDL3A, SNORA59A, MCMBP, PFKFB1, CCDC149, TRMU, RAD51, SERF2, VCP, ALKBH1, ETFBKMT, FAM241A, NHERF1, REEP5, RAB1B, RPL10, LRRCC1, ZNF410, WDR53, ALDH6A1, DNASE1L1, EMD, TMEM79, MAZ,
HELZ, FTSJ3, MIR9-3HG, XBP1, MIR4761, PLCD4, GGA3, SPHAR, SLC35A1, BPNT1, SUSD2, LCMT2, SERF2-C15ORF63, LY6G5C, CDC42SE1, PIAS1, H2BC6, RBBP5, SCYL3, LGALS8, PIK3R2, ZBTB42, RABL6, MIR1282, GPD1L,
BRME1, SLC25A19, TENT5B, H1-0, ZMYND19, ZNF747, AKTIP, MIR4667, FAM110A, SPTY2D1, LIN9, KAT7, WWC3, ANP32CP, GGPS1, TSG101, METTL2A, STOM, FAM3A, NAPA-AS1, PIGX, PARD6A, CREB3L4, TMEM25, MELK,
ALDOA, VMO1, MNS1, SKP1P2, TRIM3, SLC10A3, IFT46, PEG10, PPP1R3D, LOC646021, SYCE2, BPTF, RHOB, CCDC47, DHRS12, IRX5, PXMP4, ZNF620, SEC16A, ZNF30, SOX13, SNORA50C, PRDX2, S100A16, ACSL1,
LNX2, RYBP, TAOK2, G6PD, BCAP31, LOC643072, ABCA3, CCDC175, LGALS8-AS1, NAGA, ESRP2, RAB11A, RPEL1, COQ6, COMT, RANBP9, CTDSP1, NR2F1, RFX7, ALDH3B2, TMEM87A, AP1B1, SNORD1A, GTSE1-DT, GSTCD,
NIF3L1, PSMA3-AS1, RABL3, DNAJA2, NR1I3, NDUFA6, SPRED2, RO60, PRORP, AKT1, HAUS8, SNORA70, CRNDE, FSIP1, GRAMD4, TMEM203, RDH11, TTC12, ZBTB41, HIRIP3, SEMA3F, ENSA, FBXO45, RAB4A, JADE3,
SLC35D4, RNF168, TUBD1, PIK3R1, DRG1, LOC100506544, TRPS1, CRACR2B, VDR, TSEN54, CLDND2, GSPT1, L3MBTL2, FANCM, SMU1, PRR14, ADIPOR1, STARD10, ALDH9A1, GALK2, DRC12, BBOF1, ETNK2, SNORA31, CAMK2N1,
CASKIN2, TOPORS, ITPR1, IPMK, OSGIN2, DLEU1, POLR3H, GALNT6, EIF2B4, TMEM134, IPO9, HMGXB4, ALDH7A1, RUSC1, WDR20, HNRNPF, SPRTN, HTATSF1, NDUFAF1, CETN2, CASTOR1, BROX, ZNF670-ZNF695, IARS2, SIDT1,
EIF4ENIF1, PRRG2, RNF208, SYT12, NEK4, SLC25A1, SNAP47, GNMT, FOXO4, ZNF669, TESK1, OSBPL5, ELMOD3, ARID3C, CAB39L, PPP4C, MAN1B1-DT, SP6, TAF9B, MAPK3, H3C10, CAAP1, DCXR, PRKAR1A, ADGRG4,
SPPL2A, EMP2, TMEM191A, MCCD1, ISOC1, CDCP2, SLC9A5, SMDT1, PMCH, PHKB, HRAS, FBXO28, PALB2, KLHL35, DBI, SNU13, STS, TIMM17A, PIK3R3, CCNB2, TXN2, NUCKS1, PIERCE2, EFCAB11, H2BC5,
SNW1, LEKR1, ABCA17P, FMR1, CRABP2, C1orf56, ZNF615, PRODH, MYNN, UQCR10, PPP1R15B, PGCKA1, ERG28, MANSC1, CLN3, ZNF175, NCAPH2, SPOPL, CMA1, SYNJ2BP-COX16, LOC100506354, GLS2, GCAT, H2AC13, RAB3D,
S100A14, FSAF1, SHOC2, CCSAP, CNOT12, TMEM268, MGC15705, MAGEF1, GFUS, H2BC8, MORC2-AS1, HSCB, MKRN2OS, GRINA, TSPAN1, FEM1C, PPP4R2, KIAA0586, SORD, PRPSAP1, PPA2, UQCC4, USPL1, TUBGCP4, ATXN10,
PPP1R10, ZNF678, RTF1, FBXL22, GTF2H1, MFAP1, ARPP19, AAGAB, TMEM86A, TMEM45B, H2AJ, AGFG1, UBR7, RABEP2, ATG4A, LOC124685, PBX1, DUT, NUDT4B, COX16, TPRN, LOC100130093, CCDC106, GCH1, BTBD6,
TMEM62, ST6GALNAC2, TSPAN15, ZSWIM3, SPG21, JPT2, CERS2, ZWINT, HAT1, SLC16A6, SPOP, REEP6, HCG25, ZSCAN5B, CCDC6, H3P6, ATP5IF1, CORO1B, RTBDN, BAHD1, FAHD1, ANKRD34A, GNA13, RMI2, ERGIC1,
TOMM40L, NSDHL, CPNE3, GUCD1, CA12, H2AC17, RAB14, WDR83OS, ZNF48, RAD9B, TMEM254-AS1, LDLRAD4, SEC23IP, LDHC, ARG2, MTMR1, THAP11, SYCP2, ZNF205-AS1, PARPBP, PSPC1, H2BC17, SNRNP35, ZNF467, NECTIN4,
NUDT12, PLEKHF2, SLC35B1, ZNF652, DDX59, SQOR, SERPINE3, NAPA, APTX, TMEM185A, ACO2, ANKRD54, EPN3, UBE2T, PSMD3, FUNDC1, FAM177A1, DCAF4, ANP32AP1, RAB27B, CIMIP7, EHMT1, ANXA2R, ZNF785, NDUFB1,
SLC25A17, GRHL3, GMEB1, ACER3, SLC27A3, ZNF695, STXBP4, PITPNC1, HERC3, FAM227B, NUP133, CMC4, PAGR1, TESK2, MIR4653, TMEM106C, WDR83, MACIR, EPRS1, SLC25A51, TBCE, ANP32A, RHOA, FHOD1, PPCS,
VPS26B, TOB1, MVK, SAMM50, NDUFB6, GTF3C6, CUL3, FH, ZSWIM7, DTL, TMEM187, CSRP1, POLE2, BFSP1, RPA2, LRRC46, ZNF799, CAMK2N2, JMJD4, PPT1, LYSET, ARHGEF12, C9orf163, UBC, PEX26,
GGCX, JKAMP, SRGAP2, HNRNPA3P1, ZNF670, PAXX, NSL1, SWSAP1, EXO1, ATP6V0D1, CINP, AKR7A3, CCNO, TDP1, MIMS2, TSKU, EAPP, FTO-IT1, NUSAP1, RWDD2A, ZNF613, ZNF688, PRRT3, PHAF1, RNF103,
MRPL27, VPS37C, CYP27B1, C20orf204, TTLL12, SNX14, ARFIP2, PTPA, TRIM4, CCDC152, RNASEH2A, ARF1, SPG11, LINC02901, SELENOP, LIN54, NPDC1, LRATD2, DGCR2, ZNF649, ANTKMT, LOC100132731, VPS35, LOC100130746, COG6,
GRHL1, TP53TG1, CCNQ, DBP, ERBB2, TMEM183A, ID2, HLTF, TRIP11, USP18, USP39, NDUFA6-DT, ENTPD3-AS1, MACO1, LSM3, PDS5B, PSMD13, CTCF, UBL3, WWP1, ADNP, ASCC2, COG2, ANXA9, PCLAF,
TRIP4, MIR4728, EOLA1, DSTN, GTF3A, H2AZ1, CRNKL1, DHCR24, DTNB, LRSAM1, LRR1, SLC16A14, LINC00115, FBXW7, CD164, PEX2, EPHB3, ZNF443, LRIF1, CYB561, SERINC2, TSSK2, GPATCH2, UFD1, PPP6R3,
KCNJ13, CBY3, CSPG5, SNORA71A, MTIF3, SRP9, ZNRF2, VMP1, ABCA12, KNOP1, SEPHS2, B3GALNT2, VWA8, RTL8B, COG3, KCNE2, TFIP11, TAF1A-AS1, GARNL3, ST13, VPS52, STARD3, H4C8, CCDC125, TTC39A,
SMIM22, TNK2-AS1, ZMYND11, CFAP206, AKR7L, SLC51A, AP1M2, TMEM141, PRICKLE2, C19orf73, MED19, ELL3, GALR2, MIR4271, PRO0611, RPS19BP1, SGSM3, CERT1, AQR, MAIP1, KIAA0825, FXYD3, MFSD2A, PPFIBP2, TAFAZZIN,
TRAPPC6B, H2BC7, SRBD1, LINC01011, SNORD103B, DEDD, MCAT, SUCLA2, SNAP23, SNAP29, DCUN1D1, CBR3-AS1, VPS13D, PPM1A, SPAG5-AS1, LITAF, C2orf15, CMYA5, CDADC1, MRPL41, MIR555, ZNF571, HPX, SYNJ2BP, LAPTM4A,
LOC728323, RGL2, FMR1-AS1, YPEL3, SEC62, DGCR6L, YIPF1, LOC100129924, LOC283335, HEATR4, EBPL, RND1, USP38, ZCCHC2, SRP54, PAFAH1B3, PPIB, TEAD3, NUDT4, ASB8, KIF28P, SEMA4A, SLC46A3, MIR3615, CSTF3,
LMNB1, AHCTF1, PCBP2, PAPOLA, MCUB, DPH7, SETD3, ERMP1, NELFB, JTB, PRSS36, AP5M1, ZNF34, FAM161B, MOB4, PPIP5K1, MYO5B, CNFN, IDH3G, DCTN3, TTC8, SLC6A9, GLRX2, LDLRAD3, MRPL40,
SPTLC2, SUFU, TMEM59, GALNT10, TSPAN13, BAG5, TRPM4, SAYSD1, ABHD5, CREB3, DEPDC4, TMEM9, TMED10, NHERF2, WDR76, DEGS1, OIP5, EXD2, LMBRD1, TCEANC, LOC100506248, APOBEC3A, CASD1, H3C2, POLDIP3,
PRR19, TMEM63A, BANF1, ARHGAP11A, CMBL, STAM2, SMARCB1, MGC16275, MIEN1, ARHGAP11B, SNORA14B, FBRS, DCAF10, PLEKHA6, RCOR1, DORIP1, SLC50A1, SLC44A2, LYG1, CCT3, AGGF1, LDHAL6A, XPNPEP3, DDX23, MTCP1,
DHRS13, CHKB-DT, CEBPA, PHEX, SMIM14, TBC1D30, DNAJA1, RAP1GAP, JMJD7, KIAA0319L, CIAO3, ASAH2B, TCTA, ECI2, SIX1, GRIN1, MIR4657, TSC22D3, SNRPE, CACFD1, ISCA2, FGD5, IRF2BP2, FYTTD1, BLTP3B,
SLAIN2, TFAP2A, STK16, POTEKP, DDX5, SRP68, MAN1B1, MAPKAPK2, DYNLL1, BOLA2, NCBP2, UBAP1, MARCHF7, SPRY1, ZHX1, MLH1, CASK, SLC39A9, PCMT1, WDR25, NFATC2IP, PCYT1A, RPP25L, TRIB3, DLST,
ATP5F1A, C2orf68, SLC38A1, MIPEP, SNX22, VIPAS39, GMFB, RCHY1, HSD17B10, LOC390806, SAR1B, RNF187, LOC143666, ALG12, TOMM20L, ZFP36L1, SLC25A41, APEH, TP53RK, RHOT1, FAAP24, MCM6, SLC25A5, GOLM2, RNF185,
APPBP2, ELAPOR1, H2BC18, PPARD, KBTBD6, DALRD3, UFC1, CENPU, CIMIP2A, THBS1, MLLT1, CISH, TRIM11, ZNF93, PDCD4, BCDIN3D, MIR3198-2, ACYP2, RMND5B, SMIM7, SIPA1L2, SSNA1, EEF1AKMT1, EHF, CNIH4,
DGCR6, DHTKD1, MIR4680, ADAMTS4, SMG1P2, MIR3620, CDS1, KLB, ELK4, TCEAL1, ADI1, JDP2, ITM2B, UBE3A, ZDHHC5, ITFG1, CBY1, ARFGAP3, CBX1, ARL6IP5, MIR4701, INTS14, TAB1, GDE1, MCCC1,
SNORA10, TMEM80, PPP1CA, PPP2R5E, NUBP1, METTL8, LOC113230, ALDH8A1, SLC11A1, ATOSA, SCRN3, POLR2H, SIRT3, ZNF16, TSGA10, KCTD6, PARP1, RAC3, RBX1, PI4KA, OAZ3, ZNF485, MIR922, PRR15L, POLR2L,
SPIN2A, SCO2, PDIA3, PCP2, SELENBP1, UBE2L3, TTLL1, FAIM, DNASE2, TMEM135, TTLL5, C18orf54, EPM2AIP1, TEX56P, USP3, RAPGEF3, LENG1, BKGD, TMEM81, CAPZB, RPSA2, EMSY, LOC171391, CD9, MIR3064,
MIR4750, TBL1XR1, ZACN, MED4, CYP20A1, SLC35D1, FBXO15, ZNF619, CMTM8, RANGAP1, ENPP1, NAXE, MTM1, BOLA2B, LOC145837, HEATR3, CCZ1B, TRIM32, BNIP1, SLC39A1, DESI2, IFT27, PACSIN2, KIAA1671, ECT2,
POGK, SMPDL3B, ZNF280D, ESS2, DNAJC1, ACTL10, GDI1, F12, SNORD6, NFIB, HDGF, PHKA2-AS1, CLP1, HYLS1, ELF2, YBX2, TIMM10, KBTBD4, ARID4B, TRAPPC13, DHRS4-AS1, COMMD3-BMI1, TNK2, HILPDA, PANK3,
LOC100506411, VAMP8, HSD17B7, UBE2Z, H2BC20P, ABCC6, AMMECR1, PLK2, MOAP1, SGF29, LOC400590, MAPDA, GLE1, LOC100287290, EIF2D, HK1, CFAP126, PRADC1, H2BC21, HSP90AA1, SMAP1, C2CD2L, ACBD3, TM7SF2, RASL11A,
LCT, PPP2R2D, TMEM150A, BRD7, PER2, STX6, THEM6, RTL8A, ANKRD40, PSPN, SPTSSA, CREB1, FAM111B, SUCLG1, HEMK2, BNIPL, LDAF1, PDIA3P1, ESPN, CGRRF1, SMYD2, P2RX4, MAGIX, BLZF1, MINDY1,
H2AC11, COPS4, DHCR7, EIF4A3, RPS6KB1, CENPM, ABHD18, TOM1L1, H2BC11, USP37, ZNF239, ZNF836, PROM2, CPSF2, TBC1D10A, ZFYVE21, KIFBP, RDH12, LOC728024, RAP1GDS1, RAPH1, PHB1, RWDD4, H2AC15, YY1AP1,
NAA16, TM4SF19-DYNLT2B, CDK5, TBCD, PLA2G12A, SLTM, ZNF764, HDDC2, HYPK, NEK2, ZNF823, SYNE4, MED17, RNF6, SLC25A30, H4C5, SH3YL1, ZNG1B, XRCC5, UBR1, SNRPD3, DNAAF2, KNSTRN, SSRP1, WDFY2,
RNU7-1, PIGN, LOC645513, RHOV, CDC42, ECHS1, TSPYL1, GTF2E1, MB21D2, YY1, LINC01311, SASH1, BMI1, EXOC7, DHRS4L1, EMC3-AS1, EXOC8, MSMP, GNAS, SPINT1, VPS45, EMC4, CYB5R1, IL17RC, PGP,
ANAPC2, NOXRED1, ANKRD50, RBM34, GOLGA5, PIGU, TASOR, FADD, PPP1R9B, SERTAD3, PYGO2, NETO2, GGCT, NUDT16L1, MREG, FKBP4, EDF1, ZNF100, MIR1244-2, CHP1, ARHGAP32, RAB25, ELMO3, SNORD125, DHX15,
NKD1, TRIM69, MYBL2, IRF7, PHOSPHO2, SNAPIN, STRA13, JMJD8, COQ9, H2BC12, MYORG, HEATR5B, MCEE, THAP7, ANGEL2, CNOT6

Low expression (390):
ROCK2, DNAJC25-GNG10, CFL2, REL, GLS, ADA, ASXL2, SORBS3, ZNF20, NAB1, POLR2J2, PDAP1, SLC26A2, ZNF625-ZNF20, ACADS, RASA4B, PPP3CC, DET1, SERTAD2, CNP, PML, IFT57, LOC440300, ADPGK, CASC3,
LOC100293704, CLIC4, FSD1L, IFI35, KLHL15, ST6GALNAC4, CLYBL, ADD3, ACADM, TMEM86B, STAT5B, MT-TD, TBC1D2B, HMG20A, RFX3, PEAK1, AKAP13, NKIRAS2, UPK3BL1, GOLGA2P7, ANKRD36C, CCDC88A, RPL13P5, SNORD54, MIR877,
HPSE, PARP4, DNAJC7, OSBPL9, PMPCB, BICD2, MACF1, ZBED8L, PELI1, GNG10, C17orf100, DENND2B, VCF1, SNORA3B, ZSCAN25, MPLKIP, TMEM101, ANXA11, TMEM120B, HSPA12B, USP2-AS1, MT-TM, POLR2J, GRIN2D, LOC100506804,
CEL, PRKD3, TSPAN3, COG5, WASH3P, BRI3, MIR4258, RNF20, COG1, SGCB, MAFG, SMC5, CUX1, WSB1, POLR2J3, TRIM38, ITGB7, PIPSL, IL6ST, LDB3, PRORSD1P, TRRAP, RPL13AP20, SPMIP4, DNAJC25,
MIR4742, SGPP1, SNORD10, IFNAR2, SLC71A3P, KCNK7, ICA1L, SMOX, SMURF1, LOC441242, EIF3F, LOC100653137, JADE2, GEMIN2P2, LOC284837, NBPF11, VAMP2, SENP3, SLC9B2, TP53BP2, ARPC1B, COMMD4, TJAP1, PSME3, SLC39A14,
RNF157-AS1, LOC100506922, GAREM2, MIAT, JAZF1, BTBD1, DNAJC2, TNFAIP3, FAM228B, PTAR1, UBQLN1, SPTLC1, CYP2D7, LOC100507546, ARIH1, EZH1, SIMC1, WIPF2, DNM3, IFFO1, FAM114A1, SEM1, ZNF618, ZSCAN2, ZBTB20,
SGTB, DCHS1, CYTH3, PFAS, DNAAF1, ZNF592, SCAMP5, MESD, RNF145, MERTK, LOC400927, RIPOR1, SKAP2, CSF1, ACADVL, TIGD4, DSTNP2, APOE, TUBB3, ATXN7L3, SMCHD1, C2CD2, PLCG2, FUT4, SPATA25,
MAP4K4, PDLIM1, ATP11B, GOLM1, TPP2, MIR3682, IARS1, SEC11A, ECH1, TMUB2, FKBP7, MGA, MAML2, MYCBP2, LOC100287497, LOC100505716, LOC100288162, FAM171A2, RPS13, GATAD1, TMEM41B, RPL27, LOC100506860, C12orf75, HMGCL,
DUS4L, TBC1D1, ATP5MF-PTCD1, GPX3, QSOX2, DTD1, AARSD1, ZMIZ2, SP140, RPL27A, PTCD1, NSUN5P1, TRAK1, WDR81, MSLN, ITGA2B, LMTK2, LOC100130691, GPATCH8, PRMT2IP, PRR11, MRPS23, MICAL1, DHX33, UBLCP1,
TAF1L, WDR73, STAG3L2, ARL2, RMDN2, GAS6, SCARNA13, FTL, PLB1, UBE2E3, SEMA7A, SECISBP2, TSPOAP1-AS1, EDC3, CBLL1, BTN2A1, LINC02693, DLGAP1-AS1, UBL7, NAMPT, GLIS2, ARHGEF7, RAVER2, LOC100630923, ZNF394,
SOD2, PIM1, ELP5, CFAP69, PLEKHG2, NR1D1, ODAD4, KLHL23, SRC, NAPEPLD, FKBP15, KCNQ1OT1, GPR35, LRP4, WASH2P, CPT1C, ERCC6L2-AS1, LOC100507258, RHOF, ZNHIT1, SLC7A5, POP7, LOC100508408, CCDC13, LOC100506486,
DHX8, PRPS2, DCAF16, PITPNM2, SEC61G, CDC14B, CPSF4, TMCC1-DT, VPS25, PDLIM2, LAMTOR4, UPP1, TSTD2, TIMP2, SRI, ABHD2, ANKRD36, ACSBG1, MED13L, RAPGEFL1, KANSL1, HIP1, C11orf58, KPNA4, RELB,
CHRNE, PXDC1, PGS1, CCDC71L, SSH1, KLHL5, NUMBL, SP140L, NLRX1, MAN2C1, PRKRIP1, SUSD1, HSD17B11, URM1, PLEKHA2, ZKSCAN5, BICD1, BTN3A2, NMB, AFAP1-AS1, KMT2E, MNT, RNF2, NOL8, NUDT7,
CHTF8, LYN, ATP5MF, PMAIP1, ST3GAL2, PTPRH, ADAMTS6, ARHGAP23, HBEGF, PSAT1, PCGF5, PROSER2, MSANTD3-TMEFF1, LINC00539, MAPRE2, HOXA5, CACNB1, UBAP1L, MYRF, CLDND1, IPO5, SIAE, TRIT1, TRDMT1, RHOBTB3,
LOC100507306, CPM, LOC100270804, RINL, UNC13A, KANSL1-AS1, IRS2, CMTM7, SNORA9, SCAMP2, ZNF384, FKBP1B, YBX3, ABTB1, ZBTB10, YIF1B, SGK2, FER1L4, GEM, SHKBP1, CD83, RUNDC3A, LOC100132240, MYBBP1A, CENPBD1P,
CORO1A, AIFM3, CNTROB, LRRC17, RFK, MTHFD1L, SLC12A9, TPI1, HLCS, SEMA3A, TGOLN2, C1RL, FOXK1, ANKS6, CIBAR1

Set: MDA-MB-453
